Gene set: Zeta DNA polymerase complex
Species: Homo sapiens
Database: Harmonizome dataset COMPARTMENTS Text-mining Protein Localization Evidence Scores 2025
Description: A heterodimeric DNA polymerase complex that catalyzes error-prone DNA synthesis in contexts such as translesion synthesis and double-stranded break repair. First characterized in Saccharomyces, in which the subunits are Rev3p and Rev7p; a third protein, Rev1p, is often associated with the polymerase dimer. (Gene Ontology, GO_0016035)
Link: http://amigo.geneontology.org/amigo/term/GO:0016035
Set type: cellular component
Association: protein-cellular component associations from automated text-mining of biomedical literature
Measurement: association by text-mining

Genes (355):
REV3L, MAD2L2, REV1, POLH, POLM, POLL, POLD2, RAD18, POLD3, PCNA, PRIMPOL, ERCC1, FANCD2, EME1, MUS81, FANCI, UBE2V2, BRIP1, SLX4, FANCM, UNG, RAD52, XPA, FANCE, DCLRE1A,
RAD51, FANCL, FAAP24, SLX1A, FAAP100, SHLD2, UBE2N, BRCA1, TENT4A, EXO1, FANCC, FANCF, POLD1, TP53BP1, FANCG, FANCA, BRCA2, RAD51C, SERPINA2, XPC, FANCB, SHLD1, RBBP8, CHEK2, FAN1,
PALB2, RAD50, ERCC2, NTHL1, POLK, NEIL1, HUS1, FAAP20, WDR48, ATM, POLD4, CHEK1, RAD23B, TRIP13, HELQ, FEN1, RAD17, POLR1B, XRCC4, MSH3, DNA2, MSH2, TP53, USP1, RTEL1,
UBE2T, ERCC6, PIF1, LRIG3, POLI, RAD9A, XRCC1, CENPX, OGG1, POLE4, APEX1, SHPRH, PARP1, SPRTN, RFWD3, DBF4, HLTF, XRCC5, ERCC4, ERCC3, SSBP1, XRCC6, MSH6, PAICS, XRCC3,
STN1, AHDC1, WRN, RECQL, POLE, XRCC2, RAD51B, H2AX, PRKDC, SCAI, RAD51D, AICDA, ATRX, FOXN2, ATRIP, ZRANB3, NEXMIF, LRIG1, RAD54B, APBB1, CENPS-CORT, DCLRE1B, ATAD5, NEIL2, HSF2BP,
CHAMP1, RNF8, CDC45, PRPF19, POLE2, APOBEC3G, HPRT1, RMI1, DTL, CLSPN, MPG, EXOG, MLH1, POLN, MUTYH, RMI2, DDB2, MGMT, RECQL4, POLE3, ANKRD17, APOBEC3A_B, PRMT5, PAXIP1, PRAF2,
RNF168, PARP4, H2AZ2, TDP1, HMGB4, ALKBH1, PIPOX, PARP3, TTK, XAB2, GEN1, UBE2A, TOP1, MBD4, CCNJ, ZNF654, BIVM-ERCC5, TWNK, HOXC4, TOPBP1, PMS2, PNKP, APLF, POLG2, CDC7,
SMUG1, ERCC5, NEIL3, SPO11, SMARCAL1, SMC5, TCEANC2, SLF2, ZFR, CUL4B, POLGARF, DDB1, TRAIP, TAF15, RFC2, PDIK1L, HMGN5, MYC, CRB2, TOP2A, LIG4, GYG2, ZMIZ1, LOC102723407, POLA1,
SLCO6A1, FAM114A2, PEBP4, CCL4L2, SUGCT, NUGGC, CDC6, MDC1, RAD51AP1, NHEJ1, EME2, RNF113A, RASSF8, PIAS1, CDK3, HORMAD1, HMCES, RNF20, UBE2I, USP44, UIMC1, TTC23, UBE2E3, KPNA4, CPA4,
GTF2H1, PARP2, APOBEC3B, DDX11, PPP1R3F, MEMO1, GCNA, CNOT4, NSMCE2, TDP2, ZNF124, EHMT1, RNF213, ZKSCAN1, RRM1, SMC6, MRE11, CUL4A, ABCC1, TOP3A, SIM2, WWOX, UBE2B, CNTN6, WRNIP1,
SOX4, ZNF281, UBE2W, DNAH8, CDC27, REC114, BARD1, UVSSA, SMARCA4, MCM9, PRIM2, TATDN1, PDPK1, POLA2, APTX, ALKBH2, ZNF618, TRIM65, TMC6, ABCB9, FSBP, TDG, ANKLE1, SPTA1, PRIM1,
PLK1, GTF2H4, MND1, H2BC21, FBH1, CDC20, PPDPF, HOXA11, PAXX, KLK11, PIK3CA, TP73, GTF2I, CLSTN1, PIK3CB, ABCC10, CBLL1, PIK3CG, DDIT3, SETDB1, ZNF121, SIRT1, CDA, MSH4, SUMO4,
EGFR, TMEM14A, HOXA9, CDK4, BCL2, WDHD1, RNASEH1, MINK1, BCL2L1, CASP3, SLCO2A1, DNTT, FOXO1, PMS1, SAMD7, APOBEC1, SRSF1, E2F1, UHRF1, EIF5A2, GAPDH, TFPI, ALKBH4, TRIM8, RPA4,
H4C7, RBMY1D, FHIT, WEE1, GAGE1, CGAS, RAD54L, CCND1, BIN2, H4C15, UFD1, TTLL9, BMP7, CD274, ALG11, POLRMT, PTEN, KMT5A, POTEF, MGME1, RNF130, GINS3, H1-0, YPEL3, RRP15,
HDGF, AKT1, PMAIP1, UBE2D2, MDM2
